Organism: Homo sapiens
Source: DrugCentral

Targets (9):
- ABCB1 (ATP binding cassette subfamily B member 1): pKi 4.94; transporter
- CYP2C19 (cytochrome P450 family 2 subfamily C member 19): pIC50 7.796; enzyme
- HRH1 (histamine receptor H1): antagonist; mechanism of action; pKi 6.97; gpcr
- HTR2B (5-hydroxytryptamine receptor 2B): pKi 6.807; gpcr
- KCNH2 (potassium voltage-gated channel subfamily H member 2): pIC50 6.77; ion channel
- KCNK9 (potassium two pore domain channel subfamily K member 9): pIC50 4.2; ion channel
- NR1H4 (nuclear receptor subfamily 1 group H member 4): pIC50 5.51; nuclear hormone receptor
- NR1I2 (nuclear receptor subfamily 1 group I member 2): pEC50 5.52; nuclear hormone receptor
- SLC6A15 (solute carrier family 6 member 15): pIC50 5.4; transporter

Compound: loratadine
